# GOBP_RESPONSE_TO_OXYGEN_LEVELS

Organism: Mus musculus
Source: MSigDB 2026.2.Mm, GO biological process

response to oxygen levels

Members (440):
Abat, Abcc9, Abcg2, Acaa2, Acot2, Acvr2a, Ada, Adam17, Adam8, Ado, Adora1, Adrb2, Adsl, Ager, Agtrap, Ajuba, Ak4, Akt1, Alad, Alas1, Alas2, Aldh3a1, Alkbh5, Ang, Ang2,
Ang4, Ang5, Ang6, Angpt2, Angpt4, Angptl4, Apaf1, Aqp1, Aqp3, Arnt, Arnt2, Ascl2, Atf2, Atf4, Atg7, Atm, Atp1b1, Atp6ap1, Atp6v0a2, Atp6v0d1, Atp6v1a, Atp6v1g1, B3gat1, Bad, Bbc3,
Bcl2, Becn1, Birc2, Bmp2, Bnip1, Bnip3, Bnip3l, Camk2d, Camk2g, Capn2, Car3, Car9, Casp1, Casp3, Casp9, Casr, Cat, Cav1, Cav3, Cbfa2t3, Cbl, Cbs, Ccdc115, Ccl2, Ccna2,
Ccnb1, Ccnd1, Cd24a, Cd38, Cflar, Chchd2, Chrna4, Chrna7, Chrnb2, Ciao3, Cited2, Clca1, Cldn3, Col1a1, Col6a1, Commd1, Comt, Cpeb1, Cpeb2, Cpeb4, Cpt1a, Cr1l, Creb1, Crhr1, Cryaa,
Cryab, Cst3, Cyba, Cybb, Cyp1a1, Cysltr1, Daxx, Ddah1, Ddit4, Ddr2, Dio3, Dnm1l, Dnmt3a, Dpm1, Dpp4, Dram1, Drd1, Drd2, E2f1, Ece1, Edn1, Ednra, Eef2k, Egln1, Egln2,
Egln3, Egr1, Eif4ebp1, Endog, Eng, Eno1, Ep300, Epas1, Epha4, Epo, Ercc2, Ero1a, F7, Fabp1, Fam162a, Fas, Flt1, Fmn2, Fndc1, Fos, Fosl2, Foxo1, Fundc1, Fzd4, Gata6,
Gnb1, Gngt1, Grin2b, Grm5, Gucy1a1, Gucy1a2, Gucy1b1, Hdac1, Hif1a, Hif3a, Higd1a, Higd1c, Hilpda, Hk2, Hmox1, Hmox2, Hp1bp3, Hsd11b2, Hsp90aa1, Hsp90b1, Hspd1, Hyou1, Il18, Il3, Inhba,
Ireb2, Itga2, Itpr1, Itpr2, Jun, Jund, Kcna5, Kcnd2, Kcnj11, Kcnj8, Kcnk2, Kcnk3, Kcnma1, Kdm6a, Kdr, Lcn2, Lct, Lep, Lif, Limd1, Lmna, Lonp1, Loxl2, Lpar1, Lta,
Map2k1, Map3k7, Mapk8, Mapt, Mb, Mdm2, Mdm4, Mecp2, Mgarp, Mir103-1, Mir106a, Mir107, Mir10a, Mir10b, Mir126a, Mir127, Mir132, Mir133a-1, Mir133a-2, Mir133b, Mir140, Mir142, Mir146, Mir146b, Mir150,
Mir155, Mir15a, Mir15b, Mir16-1, Mir16-2, Mir17, Mir199a-1, Mir199a-2, Mir199b, Mir204, Mir207, Mir208a, Mir20b, Mir214, Mir21a, Mir221, Mir222, Mir223, Mir26b, Mir30b, Mir30d, Mir30e, Mir31, Mir327, Mir335,
Mir34a, Mir365-1, Mir365-2, Mir379, Mir483, Mir491, Mir497, Mir499, Mir574, Mir668, Mir705, Mir711, Mir762, Mir92b, Mirlet7b, Mirlet7d, Mirlet7e, Mirlet7g, Mlst8, Mmp14, Mmp2, Mstn, mt-Atp6, mt-Co1, mt-Co2,
mt-Cytb, mt-Nd1, mt-Nd4, Mt3, Mthfr, Mtor, Myb, Myc, Myocd, Myod1, Napa, Ndnf, Ndp, Ndrg1, Ndufa4l2, Ndufs2, Ndufs4, Nf1, Nfatc3, Nfe2l2, Ngb, Nkx3-1, Nol3, Nono, Nop53,
Nos1, Nos2, Notch1, Nox1, Npepps, Nppa, Nppb, Nppc, Nr4a2, Ogt, Oprd1, Oxtr, P2rx2, P2rx3, P4hb, Pak1, Parp2, Pck1, Pdcd10, Pdk1, Pdk3, Pdlim1, Penk, Pgf, Pgk1,
Pick1, Pik3cb, Pin1, Pin1rt1, Pink1, Plat, Plau, Pld2, Plekhn1, Plod1, Pml, Polb, Polr2a, Postn, Pou4f2, Ppara, Ppard, Pparg, Prkaa1, Prkcb, Prkce, Prl4a1, Prl8a2, Prmt2, Pten,
Ptgis, Ptgs2, Ptpn1, Pygm, Rad21, Raf1, Reg1, Rest, Rgcc, Rock2, Rora, Rptor, Rtn4, Rwdd3, Ryr1, Ryr2, S100b, Scap, Scn2a, Sdhd, Sfrp1, Sirt1, Sirt2, Sirt4, Slc1a1,
Slc1a2, Slc29a1, Slc2a1, Slc2a4, Slc2a8, Slc6a4, Slc7a5, Slc8a1, Slc8a3, Slc9a1, Smad3, Smad4, Sod2, Sod3, Sox2, Sox4, Srf, Stat3, Stc1, Stc2, Stub1, Suv39h1, Suv39h2, Tacc3, Tbl2,
Tek, Tert, Tfam, Tfrc, Tgfb1, Tgfb2, Tgfb3, Th, Tigar, Tm9sf4, Tmbim6, Tmem199, Trem2, Trh, Trp53, Trpc2, Trpv4, Tsc1, Tsc2, Twist1, Ubqln1, Ucn3, Ucp2, Ucp3, Usf1,
Usp19, Uts2, Vasn, Vegfa, Vegfb, Vegfc, Vegfd, Vhl, Vldlr, Wdr83, Wtip, Zeb2, Zfas1, Zfp354a, Zfp36l1

Exact source: GO:0070482
